ZNF33B (zinc finger protein 33B)
Homo sapiens, ChEA3, GTEx co-expression library

Content: the 300 genes whose expression follows the factor's most closely across GTEx samples

Co-expressed genes (300):
PRSS16, ERO1B, CELA3A, PNLIPRP1, CEL, SPINK1, TECPR1, CPA2, CPB1, KIRREL2, CFTR, KLK1, CPA1, LINC01829, PLA2G1B, PDIA2, SERPINI2, BHLHA15, PRSS3, FAM174B, GP2, CELA3B, SH3YL1, SLC43A1, HOMER2,
CTRB1, CTRL, PDX1, PRSS1, RBPJL, MAP3K21, EPB41L4B, SCTR, RHOXF1P1, PLPP5, MNX1-AS2, CTRB2, TTC17, IL22RA1, SYCN, SEL1L, FBXW12, CLPS, NR5A2, PDCD4, FAM3B, TMED11P, RASEF, SLC39A5, GNMT,
SMPDL3B, GOLGA8B, SLC30A2, LINC01238, LINC00339, ANXA4, LMF2, ERICH5, TMEM51-AS1, CELP, NAA16, AMY2B, TIMCC, INS, LGR4, SLC33A1, CTRC, ERP27, ENKD1, TPST2, ZFAND1, GUCA1C, GGA2, CELA2B, MNX1,
MYO5C, EEF1AKMT3, TBC1D30, FSCN2, TPRN, AQP12B, CELA2A, TC2N, DLG3, LHFPL5, ARPIN, QTRT1, SRPRA, SHC2, UBA5, ZNF782, ZNF33A, SLC4A4, TMED6, PKHD1, LETMD1, DCDC2, SLC38A5, ARSL, REG1A,
TRPV6, SERP1, ARSD, VPS51, LINC01237, NRG4, HID1, PNLIP, GCG, PPP2R2D, DAP, CDRT15P3, SLC30A8, TMEM51, ODR4, GATM, CUZD1, INTS10, SGSM3, ELAPOR1, RNF186, ZNF37A, ARHGEF38, SLC16A12, SNHG8,
LINC02532, TMEM97, HEATR5B, IFT20, PTF1A, PLPP6, AMY2A, AKR7A3, SND1, CNNM3, N4BP2, KIF12, GVQW3, CLPSL2, SEC63, CRACR2B, CXXC1, FNDC3A, PRR15L, COMTD1, GPR119, ING5, INSR, ANAPC5, CLDN10,
GRB10, CDK5RAP3, KCNK16, BICDL2, ITFG2, RRBP1, AQP8, PEX6, RUSF1, AQP12A, SLC38A10, XBP1, PPIL2, PSEN2, FBXL8, ALG5, DPH7, KCTD14, SYVN1, NEURL3, RPH3AL, OR6T1, PRDX4, XPNPEP1, EIF2AK3,
LINC01625, TM7SF3, CCDC186, NPHS1, RNF212, CCNC, NSUN5P1, PGGHG, OR6M1, MGAT4A, ANKRD62, FKBP11, GPR150, MNX1-AS1, SNHG7, MAN1A2, MIR200CHG, SERPINA4, LINC01143, OR4D5, TMC4, KRTCAP3, OR10G4, RFC1, PLXNA2,
TMEM125, KLHDC2, GRPR, PABPC1L, POLR1D, PLEKHH3, NMRK1, MFSD8, ZNF98, COG3, TUBGCP6, SRPRB, TMED4, MARCHF6, SYBU, CERS4, PCDHA4, SIDT2, ICA1, HSD17B8, MED23, TAS2R41, GLP1R, CCNT2, PACSIN2,
DMAP1, ARMCX5, MTERF2, CTPS2, C11orf52, SETD6, BNIP3, IGBP1, CCNO, FOXA2, SSR4, PIKFYVE, MOGS, YIPF4, LINC01942, KSR1, EIF3L, CBS, SLC44A3, GSTA2, MPV17L, TIA1, TDH, REG1B, SPCS3,
TOM1L1, P4HB, SLC25A45, SFXN2, ONECUT1, TRHDE, G6PC2, MARVELD2, MON2, HERPUD1, BET1L, FOXA3, KMT5B, PCMTD1, COPZ1, WDR13, NUDT9, ELMO3, OCLN, DLG3-AS1, RPL36AL, COQ4, FAAH2, ABCC10, AKAP9,
ZNF737, CREBZF, VAV2, SEC61B, CDC50B, GAS5, MIA3, SRSF6, EDF1, KRT18, SUCO, UBE2R2-AS1, PSMD6, GOLGB1, RBP1, ANKHD1, UMAD1, ZNF862, DCAF11, ZNF655, BACE1, ARFGAP3, GCAT, CFTR-AS1, RIC3
